# Large Intestine Goblet Cell Colon CL:1000320

Organism: Mus musculus
Source: Enrichr library Tabula Muris
Set type: marker genes of a cell type
Resource: https://tabula-muris.ds.czbiohub.org/

Genes (85):
- A4gnt (alpha-1,4-N-acetylglucosaminyltransferase)
- Abo (ABO, alpha 1-3-N-acetylgalactosaminyltransferase and alpha 1-3-galactosyltransferase)
- Agr2 (anterior gradient 2)
- Ano7 (anoctamin 7)
- Anxa13 (annexin A13)
- Asph (aspartate-beta-hydroxylase)
- Atoh1 (atonal bHLH transcription factor 1)
- Atp2a3 (ATPase, Ca++ transporting, ubiquitous)
- Atp2c2 (ATPase, Ca++ transporting, type 2C, member 2)
- B3gnt7 (UDP-GlcNAc:betaGal beta-1,3-N-acetylglucosaminyltransferase 7)
- Bace2 (beta-site APP-cleaving enzyme 2)
- Bcas1 (brain enriched myelin associated protein 1)
- Best2 (bestrophin 2)
- Cbfa2t3 (CBFA2/RUNX1 translocation partner 3)
- Cgref1 (cell growth regulator with EF hand domain 1)
- Chst4 (carbohydrate sulfotransferase 4)
- Clps (colipase, pancreatic)
- Copz2 (coatomer protein complex, subunit zeta 2)
- Creb3l1 (cAMP responsive element binding protein 3-like 1)
- Creb3l4 (cAMP responsive element binding protein 3-like 4)
- Cxxc5 (CXXC finger 5)
- Dpysl2 (dihydropyrimidinase-like 2)
- Ern2 (endoplasmic reticulum to nucleus signalling 2)
- Fcgbp (Fc fragment of IgG binding protein)
- Ffar2 (free fatty acid receptor 2)
- Fkbp11 (FK506 binding protein 11)
- Foxa3 (forkhead box A3)
- Fut4 (fucosyltransferase 4)
- Fxyd3 (FXYD domain-containing ion transport regulator 3)
- Galnt10 (polypeptide N-acetylgalactosaminyltransferase 10)
- Galnt12 (polypeptide N-acetylgalactosaminyltransferase 12)
- Galnt5 (polypeptide N-acetylgalactosaminyltransferase 5)
- Galnt7 (polypeptide N-acetylgalactosaminyltransferase 7)
- Gpr20 (G protein-coupled receptor 20)
- Hepacam2 (HEPACAM family member 2)
- Herpud1 (homocysteine-inducible, endoplasmic reticulum stress-inducible, ubiquitin-like domain member 1)
- Hgfac (hepatocyte growth factor activator)
- Hpd (4-hydroxyphenylpyruvic acid dioxygenase)
- Kcnk6 (potassium inwardly-rectifying channel, subfamily K, member 6)
- Kcnma1 (potassium large conductance calcium-activated channel, subfamily M, alpha member 1)
- Kctd14 (potassium channel tetramerisation domain containing 14)
- Kdelr3 (KDEL (Lys-Asp-Glu-Leu) endoplasmic reticulum protein retention receptor 3)
- Kit (Kit proto-oncogene receptor tyrosine kinase)
- Klk1 (kallikrein 1)
- Krt7 (keratin 7)
- Lrrc26 (leucine rich repeat containing 26)
- Ly6e (lymphocyte antigen 6 family member E)
- Nherf2 (NHERF family PDZ scaffold protein 2)
- Nupr1 (nuclear protein transcription regulator 1)
- P2rx4 (purinergic receptor P2X, ligand-gated ion channel 4)
- Pde2a (phosphodiesterase 2A, cGMP-stimulated)
- Pdia5 (protein disulfide isomerase associated 5)
- Pla2g2f (phospholipase A2, group IIF)
- Rbp4 (retinol binding protein 4, plasma)
- Ptprn2 (protein tyrosine phosphatase receptor type N polypeptide 2)
- Qsox1 (quiescin Q6 sulfhydryl oxidase 1)
- Rab27a (RAB27A, member RAS oncogene family)
- Rab27b (RAB27B, member RAS oncogene family)
- Rab3d (RAB3D, member RAS oncogene family)
- Ramp1 (receptor (calcitonin) activity modifying protein 1)
- Rap1gap (Rap1 GTPase-activating protein)
- Rapgef3 (Rap guanine nucleotide exchange factor (GEF) 3)
- Rasd2 (RASD family, member 2)
- Rassf6 (Ras association (RalGDS/AF-6) domain family member 6)
- Reep5 (receptor accessory protein 5)
- Reg4 (regenerating islet-derived family, member 4)
- Rep15 (RAB15 effector protein)
- Rnf39 (ring finger protein 39)
- Slc12a8 (solute carrier family 12 (potassium/chloride transporters), member 8)
- Slc50a1 (solute carrier family 50 (sugar transporter), member 1)
- Spdef (SAM pointed domain containing ets transcription factor)
- Spink4 (serine peptidase inhibitor, Kazal type 4)
- St3gal6 (ST3 beta-galactoside alpha-2,3-sialyltransferase 6)
- St6gal1 (beta galactoside alpha 2,6 sialyltransferase 1)
- Sybu (syntabulin (syntaxin-interacting))
- Syt7 (synaptotagmin VII)
- Sytl2 (synaptotagmin-like 2)
- Tff3 (trefoil factor 3, intestinal)
- Tnfaip8 (tumor necrosis factor, alpha-induced protein 8)
- Tpsg1 (tryptase gamma 1)
- Trim46 (tripartite motif-containing 46)
- Tspan13 (tetraspanin 13)
- Ttc39a (tetratricopeptide repeat domain 39A)
- Txndc5 (thioredoxin domain containing 5)
- Xbp1 (X-box binding protein 1)
